GO term: positive regulation of transcription from a mobile element promoter
Species: Saccharomyces cerevisiae S288C
Database: Gene Ontology annotations
Description: Any process that activates or increases the frequency, rate or extent of transcription from a mobile element promoter.
Identifier: GO:0061435
Parent terms: is a positive regulation of DNA-templated transcription
Aspect: biological process
Evidence codes: IMP mutant phenotype

Genes annotated directly (1):
- GCR1 (transcription regulator GCR1): involved in, IMP PMID:9271107
